11-cis-retinol dehydrogenase (NAD+) activity
Bos taurus, Gene Ontology annotations

Catalysis of the reaction: 11-cis-retinol--[retinol-binding protein] + NAD+ = 11-cis-retinal--[retinol-binding protein] + NADH + H+.

Identifier: GO:0106429
Parent terms: is a alcohol dehydrogenase (NAD+) activity
Aspect: molecular function
Evidence codes: IEA electronic annotation

Genes annotated directly (1):
- RDH5 (retinol dehydrogenase 5): enables, IEA
